Organism: Homo sapiens
Source: Harmonizome dataset Sanger Dependency Map Cancer Cell Line Proteomics
Set type: cell line
Association: gene-cell line associations by differential expression of genes across cell lines
Measurement: protein expression by mass spectrometry

Higher abundance (97):
AKAP12, AKR1B1, ALDOA, ANKRD30B, APP, ATP6V0D2, BNIP3, BRAT1, BSG, C15orf40, CA9, CALR, CASK, CCDC50, CD81, CD9, CDC42SE1, CIZ1, CNN3, CORO1C, CRYZ, CSRP2, DAGLB, DTX4, DUS2,
ELP2, EML2, EPS8L2, FHL2, GLS, GRPEL1, HAUS8, HMOX2, IAH1, IKZF3, IL18R1, ISG20L2, JAM3, LDHA, LDHAL6B, LIMCH1, LIN7C, LOC105373020, LOC105375484, LPP, LRRC7, LRRFIP1, MCAM, MIR3179-1, MKRN1,
MX1, NCEH1, NEDD1, NEU1, NYX, OFD1, P4HA1, PAWR, PDXK, PFKP, PGAM1, PHF3, PLOD2, PPME1, PROCR, PTX3, QPRT, RCN1, RELL1, RNF113A, RSU1, RTN4, RXRB, SAR1B, SDSL,
SEMA4B, SLAIN2, SNAP23, SNF8, SRSF12, STBD1, TAF10, TAF9, TBC1D10B, TMEM126A, TMOD3, TPM1, TPM2, TRIM11, TRIP10, TXNDC12, UBA6, USP13, VMA12, VMA22, WBP2, WDR1

Lower abundance (97):
ADCY9, ASF1B, ASH2L, C20orf204, CC2D1A, CCPG1, CDCA2, CDK12, CLSTN1, COA7, COL12A1, COXFA4, CRCP, CTNND1, CYP2S1, DDX24, DDX5, DDX51, DERL2, DHRS13, DPYSL4, EPN2, ERO1B, ESRP2, EVPL,
FGF11, FKRP, FYCO1, GOLGA7, GTPBP3, HTATSF1, IGSF3, INTS5, IRF2BP2, ITFG1, JMJD7, KDM2A, LARS2, LINC01205, LRCH3, MCCC1, MED15, MED17, MFN1, MKRN2, MRPL55, MRPS34, MTA1, MTF2, MYT1L,
NAA40, NCDN, NDUFB6, NDUFB8, NFKBIE, NLRP2, NRF1, NUMA1, NUP42, NXF1, PCNT, PDSS2, PKMYT1, PLEKHA5, POLR2A, POLR2L, POMT2, PREX1, PRIM1, PTCD1, PTK7, QRICH1, RAB7B, RING1, RNF169,
RPS6KA4, RPUSD2, SIAE, SLC9D1, SMARCD2, SPOCK1, SRBD1, SYDE1, SYNE2, TBCD, TCAF1, TIMM23, TOP2B, TP53RK, TPCN1, TRAPPC1, TRMT10C, TRMT2A, UBTD1, UTP6, ZDHHC5, ZNF24

Set: BB65-RCC
Link: https://cellmodelpassports.sanger.ac.uk/passports/SIDM00191
